# RELT

Organism: Homo sapiens
Source: miEAA, NPInter mature

microRNAs (12):
hsa-miR-143-3p, hsa-miR-27b-3p, hsa-miR-3139, hsa-miR-370-3p, hsa-miR-371a-3p, hsa-miR-4770, hsa-miR-494-3p, hsa-miR-532-3p, hsa-miR-6088, hsa-miR-615-3p, hsa-miR-652-3p, hsa-miR-760
